Transcription factor: ZBTB47 (zinc finger and BTB domain containing 47)
Species: Homo sapiens
Database: ChEA3 tissue library, lymphatic
Content: genes co-expressed with the factor in samples of this tissue

Co-expressed genes (300):
PAM, CRIP2, ME3, LAMB2, ARHGEF17, ATOH8, TRIP6, EPHA2, ZFYVE21, TDRD10, ITSN1, CTSF, PACSIN3, PALM, ADM, ASPH, EXT2, CTHRC1, ZDHHC1, SHB, TRIP10, ZFPM2, HOXD8, ARMCX1, FKBP7,
PHLDB1, ROBO3, RAB3IL1, CTIF, PTTG1IP, GNA14, AMOTL2, RADIL, DYNC1I1, ITPKC, TMEM255B, EVC2, ADAM15, CTTN, FHL1, TGFB1I1, DOCK6, ADCY6, FBLN1, SEPTIN5, NPR1, RIN2, TCEAL9, PHLDB2, HYAL2,
CASKIN2, CAVIN1, VAT1, ZNF423, CARD10, SMTN, SNCG, RCAN2, SASH1, CYFIP1, DEPP1, CHRDL1, P3H3, DNAAF9, EML1, CLTB, TM9SF3, RAB2A, TRIM47, KANK3, FAM13C, CTNNAL1, ABCA8, FABP4, ST3GAL4,
BOC, CYBRD1, HIC1, MYO1D, HS3ST2, FAM149A, PDZRN3, PLS3, CNOT12, VIT, FERMT2, CCDC149, LMNA, TBX15, DLC1, CIDEA, LGI4, LRP5, NBL1, CDC42BPB, ARPIN, ECSCR, CAVIN3, FKBP9, CALD1,
FLNC, MYOZ1, ITGA7, RBFOX2, GALNT15, ITGB5, RPGR, TAOK2, TSPAN9, E2F6, SEMA4C, CD151, SDCBP, HTRA1, GNA11, YBX3, ADAM33, ARHGEF37, GGT5, HEPH, ANK2, PKD2, SOX13, MFN2, SVIL,
MEIS3, OCRL, AOC3, OSMR, ELN, FAM229B, MMP14, KIF1C, LIMA1, CCN1, PPIC, COL6A2, UROD, TUSC1, COX7A1, EFEMP2, TNNT3, CACHD1, ADAMTSL1, IL17RC, TMEM43, MYO1C, LATS2, GPSM1, FGD5,
PDLIM7, CGNL1, PARVA, PLEKHA4, ADCY5, MAP3K11, ADGRA2, PCGF2, CLU, CPQ, SULF2, SEC23A, KIF7, MAP3K6, FSTL1, RAB23, GEM, SGIP1, CAMSAP2, SEMA6B, SEPTIN10, GUK1, ATN1, TUBB6, KANK2,
TWSG1, TMEM44, MSRB3, FBLIM1, MAP3K3, C1QTNF5, EGFL7, ALKAL2, SNX7, DUSP3, CAP2, CPNE2, MMRN2, ARHGAP23, RRBP1, GJC2, PYGB, CD276, TIPE3, LDB2, SYDE1, IRAG1, DZIP1, GSTM5, MCF2L,
PDLIM4, WFS1, TNS2, TEK, PLPP3, FGF7, DPYSL3, ACSS2, SLC27A3, ARHGEF10, SERPINF1, EBF3, ARAP3, EBF2, LEPR, NOX4, PTPN21, SETD3, STS, PCDHB7, PDE1A, BCL2L2, DCLK1, PALM2AKAP2, TTC23,
CPXM2, CRTAP, TMEM132C, PLXNB3, THRA, WLS, FKBP10, CORO1C, HFM1, FEZ2, EMP1, EPHA3, TRDN, TGFBR2, RP11-343C2.11, SCHIP1, TNXB, LAYN, CADPS2, ABL1, ADCY4, NUMBL, FUBP3, NEK11, PACSIN2,
ARHGEF15, BAIAP2, FLNA, SLC39A14, JAM3, TM4SF1, SPNS2, RARRES2, INMT, KIF13A, LRIG3, RGS11, SEMA3G, CNN3, RND3, TINAGL1, PKIG, GDF10, COL18A1, MOCS1, SPRY2, PLCD3, ACVRL1, HECTD2, C8orf58,
SDC2, CD9, CYTH3, UBXN6, RNF130, SLC12A4, AP2M1, DKK3, RHOJ, RHBDF1, HSPB7, AC009336.19, UBE3C, GJD3, BLZF2P, MAPRE3, SLC4A3, HYI, KCTD15, PROS1, SPATA18, STARD8, GALNT18, DBNDD2, PXDC1
